# Lipomatosis familial benign cervical

Organism: Homo sapiens
Source: Enrichr library Rare Diseases AutoRIF Gene Lists
Set type: genes associated with a disease
Resource: https://amp.pharm.mssm.edu/geneshot/

Genes (52):
- AKT1 (AKT serine/threonine kinase 1)
- APLN (apelin)
- APLNR (apelin receptor)
- APOB (apolipoprotein B)
- BCR (BCR activator of RhoGEF and GTPase)
- BID (BH3 interacting domain death agonist)
- CAST (calpastatin)
- CD34 (CD34 molecule)
- CRP (C-reactive protein)
- FOS (Fos proto-oncogene, AP-1 transcription factor subunit)
- FOSB (FosB proto-oncogene, AP-1 transcription factor subunit)
- GNAS (GNAS complex locus)
- HBA1 (hemoglobin subunit alpha 1)
- HMGA2 (high mobility group AT-hook 2)
- HSD11B2 (hydroxysteroid 11-beta dehydrogenase 2)
- ICAM1 (intercellular adhesion molecule 1)
- LAT (linker for activation of T cells)
- LDLR (low density lipoprotein receptor)
- LIPE (lipase E, hormone sensitive type)
- MAL (mal, T cell differentiation protein (MAL blood group))
- MARCO (macrophage receptor with collagenous structure)
- MED1 (mediator complex subunit 1)
- MEN1 (menin 1)
- MFN2 (mitofusin 2)
- MOK (MOK protein kinase)
- MT-ND6 (mitochondrially encoded NADH dehydrogenase 6)
- MTOR (mechanistic target of rapamycin kinase)
- NOS2 (nitric oxide synthase 2)
- PAM (peptidylglycine alpha-amidating monooxygenase)
- PDC (phosducin)
- PGC (progastricsin)
- PNP (purine nucleoside phosphorylase)
- POMC (proopiomelanocortin)
- PRKN (parkin RBR E3 ubiquitin protein ligase)
- PTEN (phosphatase and tensin homolog)
- PTH (parathyroid hormone)
- PTPRC (protein tyrosine phosphatase receptor type C)
- RB1 (RB transcriptional corepressor 1)
- REN (renin)
- RHO (rhodopsin)
- RHOA (ras homolog family member A)
- ROCK1 (Rho associated coiled-coil containing protein kinase 1)
- SHOX (SHOX homeobox)
- SLC2A4 (solute carrier family 2 member 4)
- STAM (signal transducing adaptor molecule)
- STX16 (syntaxin 16)
- TARS1 (threonyl-tRNA synthetase 1)
- TG (thyroglobulin)
- TNF (tumor necrosis factor)
- TSPO (translocator protein)
- UBC (ubiquitin C)
- UCP1 (uncoupling protein 1)
